BC-3C
Homo sapiens, Enrichr library DepMap WG CRISPR Screens Broad CellLines 2019

Set type: genes whose CRISPR knockout reduces the fitness of a cancer cell line
Resource: https://depmap.org/

Genes (282):
STT3A, PLEKHN1, CERS2, PDZK1IP1, PTP4A2, NDUFAF7, AKT1, VPS39, BRAP, ANKRD11, ILK, GTF3C3, ZNF622, DDX39B, TRIT1, GAS2L2, MEMO1, PIGH, UTP6, KXD1, PPIAL4D, COG6, ACTR3, APC, PEF1,
SNRPA, VPS45, DPF2, PARN, PMM2, POLR1G, SPNS1, SEPHS1, MRM2, EML2-AS1, CIT, PXN, SLBP, MGAT1, TAMALIN, COMMD8, TUBB4B, VPS16, RIF1, MED31, VPS54, OVCA2, UGP2, ESRRA, KLF7,
SSB, COP1, DCPS, DROSHA, DPY30, PCSK9, CLDN19, RBM18, SLC2A1, CEP55, COX19, DET1, MRPL24, MIMS1, KDM4A, ABHD17A, DNM1, UFSP2, SLC1A5, AGBL4, CDK12, EAF1, ALG5, TRIP13, GOLGA6L10,
ATIC, LSM10, NDUFS3, PIK3CA, SNRPB2, OR4N2, RAB7A, MICOS13, CTU1, AP1M1, MZF1, SETD5, OST4, DNAJC13, HAPLN2, MRPL22, ARPC2, MAEA, ACTG1, CCDC144A, UFC1, AMD1, DCAF6, BLTP2, INO80B,
TRNAU1AP, MRPL46, GPR179, PTAR1, MSL1, GON4L, SMARCC1, NDUFB7, TUBD1, KRTAP4-7, ISYNA1, TVP23C, DOLPP1, MTRNR2L1, TMEM97, LCN10, ARMH1, DNAJB6, ZFP36L1, COXFA4, GPHRA, ATP5PB, GTF2F1, RAB18, SMARCA5,
HNRNPCL1, CAB39, TRNP1, PTPN1, ALG8, ETAA1, FUT2, DYNC1LI2, GTF2H2, ADNP, CPAMD8, TYMS, WDR48, MED25, ABT1, TAPT1, ZC3H11A, TSC22D2, FECH, UBE4B, COG5, B3GNT4, TWF1, LIMS1, CD2BP2,
CSH2, SETD1B, CEP135, UXS1, C1QTNF1, RPIA, MRPL51, BET1, PIGS, COX11, TFAP4, NSUN4, ELOVL1, PTCD1, FOXL2, RBM4, ITGAV, PRAMEF17, FLII, TEPSIN, EPC2, COX10, PDCL, RANBP3, RPL22L1,
ABI1, RAB35, ENTPD2, SSR2, GPR61, LCN8, NDUFB9, VPS52, MED24, PABIR1, CARS2, MAPKAP1, TRMT6, PFDN4, COQ5, ACTR5, NDUFS8, SERF2, C17orf58, RBSN, PDCD6IP, SUCO, RNF123, ZC3H10, ASS1,
LINC02875, ACAD9, HCRTR1, TEKT2, SPICE1, LIN54, ZSWIM8, SLC3A2, PYURF, GTPBP10, ELMO2, KPNA6, BAZ1B, WDR93, VPS26A, COA6, RRAGC, SCO1, ATMIN, ARHGEF7, NCOA4, WDR54, USP17L12, RHEB, ODR4,
ALG6, RPUSD3, NFE2L2, XYLT2, SYNPO2L, PRAMEF5, TIPRL, EIF3J, CENPP, MSRB1, CCDC43, UQCC2, STN1, ESPN, NAA40, PCNX3, ARID3A, CPAP, MTERF4, GANAB, TMED10, H2BC18, NDUFB3, RAC3, FAM229A,
MRPS30, ACLY, CMIP, SLX9, C19orf25, TBC1D28, ARID1A, FOXC2, KIF20A, VAC14, ATP5F1A, SLC4A5, PI4KB, TP63, ADAT3, NDUFS1, TEAD3, CCDC137, FOXRED1, WDR59, TMEM240, RAB10, RPUSD4, OPA1, TRMT61A,
UCHL5, CTC1, MTG1, SRC, WDTC1, ITGB5, RAD1
